Organism: Homo sapiens
Source: Probes & Drugs

Targets (15):
- ALDH1A1 (aldehyde dehydrogenase 1 family member A1): biochemical pActivity 4.5
- GAA (alpha glucosidase): biochemical pActivity 4.47
- GFER (growth factor, augmenter of liver regeneration): biochemical pActivity 5.59
- GLA (galactosidase alpha): biochemical pActivity 4.65
- KDM4E (lysine demethylase 4E): biochemical pActivity 4.55
- KMT2A (lysine methyltransferase 2A): biochemical pActivity 4.5
- M1AAP: biochemical pActivity 4.3
- MAPT (microtubule associated protein tau): biochemical pActivity 4.8
- MEN1 (menin 1): biochemical pActivity 4.5
- NPC1 (NPC intracellular cholesterol transporter 1): biochemical pActivity 5.5
- RAB9A (RAB9A, member RAS oncogene family): biochemical pActivity 5.5
- RECQL (RecQ like helicase): biochemical pActivity 4.45
- RORC (RAR related orphan receptor C): biochemical pActivity 4.9
- RXFP1 (relaxin family peptide receptor 1): biochemical pActivity 4.5
- SMN1 (survival of motor neuron 1, telomeric): biochemical pActivity 4.9

Compound: PD228209
